# PMC8724844-bt-30-1-98-supple2.xlsx-Hallmark pathways-NFKB2 NFKB2

Organism: Homo sapiens
Source: Enrichr library Rummagene transcription factors
Set type: gene sets mined from supplementary tables of open-access papers
Resource: https://rummagene.com/

Genes (50):
ACOX1, AKT2, AKT3, ALDOC, ARFGAP1, ARHGEF3, ATP5PO, BET1, CD3G, CD40, CDK6, CDKN1A, COL5A2, CTLA4, CYP7B1, DDB2, ECH1, EGR3, EPB42, EXT1, GSTM4, ICAM1, IGFBP3, JUNB, LGMN,
LIG1, LIMA1, MAFB, MAML2, MMP2, MX1, MX2, MYL4, NUSAP1, OASL, PA2G4, PCSK9, POLR1C, SLC27A2, SLC2A1, SLC6A3, SOD2, SPTAN1, TCP11, TLR2, TMEM97, TPBG, WNT5B, XPO1, ZBTB10

Study: PMC8724844
